# POU4F2 (POU class 4 homeobox 2)

Organism: Homo sapiens
Source: ChEA3 tissue library, upper GI
Content: genes co-expressed with the factor in samples of this tissue

Co-expressed genes (300):
P2RY4, RPS7P7, RP11-279E1.1, WI2-2373I1.1, MTATP6P3, LARP1BP3, HNRNPA3P4, PGM5P4, AC006195.2, CTXN3, VN1R82P, CTC-303L1.1, CCR12P, CTB-31N19.4, CT45A2, PRDM12, RP11-526K21.2, ARL4AP2, RP11-188C12.2, LLNLR-285B5.1, AOX3P, PPP1R3A, RPL12P44, RPL31P54, PAX4,
MCHR1, RP11-492I2.1, MIPEPP1, OR7E13P, RP11-550C4.4, RP11-432B6.3, GABRR3, SETP12, RP11-23F23.3, RP11-12A20.13, AC110299.5, TG, ZNF732, LSMEM1, CCR3, RP11-164H5.1, BARHL1, SFTPA1, RP11-147B8.4, VN1R7P, RP11-266L9.3, RP11-955H22.4, CSNK1G2P1, RP11-351O2.2, RP6-149D17.1,
AC074338.5, CRYGD, CTD-2140B24.4, PLA2G2E, RPL7P26, RPL7P39, RP11-611O2.6, CAP2P1, RP11-384L8.2, MAP1LC3BP1, TRGVB, SYN3, CTXN2, RAG2, RP13-395E19.4, ARSFP1, SFTPB, AMMECR1LP1, LEKR1, CA15P1, ESR1, RP11-323I15.2, GHSR, RP11-576C2.1, KRT18P15,
SFTPA2, ANO3, PDLIM1P2, CTD-3199J23.6, UBE2U, HMGB3P12, CDC42P1, FOXD4L6, OR10V2P, RP11-506H20.2, PAICSP2, AC142525.1, RP11-927P21.6, TMEM132E, CTD-2224J9.4, OR52H1, PTP4A1P6, RP3-497J21.1, TEKT4, SF3A3P1, AKR7A2P1, ABL2, ELOA3P, OR7E14P, HNRNPA1P68,
HDC, RP11-757F18.3, PRSS40A, SETP22, NANOGP7, MTCO1P11, BNIP3P25, RPL23AP72, COL22A1, RP11-451F14.1, SNX18P9, CTD-2384B9.1, GPR25, AL078584.1, MTCO3P2, RP3-355L5.3, LNX1, ANKRD33, FAM178B, AC130360.7, KCNA10, HMGB1P12, AC010900.2, EEPD1, KNCN,
RP11-438F14.10, MTND4P34, ASB12, RP11-57K17.1, KLK3, RP1-182O16.2, BASP1P1, LRRC73, PRB2, RP11-368M16.6, RP11-382D8.3, AC009336.19, KRTAP9-8, PLEKHG7, SDCBPP1, RPL23AP44, RP11-214O14.1, ATP5MGP2, HMGN1P24, RP11-1267H10.2, RPL12P15, MSLNL, NPM1P17, CCDC110, ASS1P7,
SFTPC, RP11-539G18.1, EIF4A1P11, AZGP1P1, RPL21P136, RP11-34H11.3, MTRNR2L10, LRRC43, RP11-791G16.5, RP11-797H7.1, RPL31P20, RP11-690G19.4, CTD-2521M24.10, LOC440461, RP11-577H5.5, HMGB3P17, UBXN2B, RP11-1021O19.2, AC104058.1, OR12D3, AC096664.1, CLCN6, RPS20P15, CDCA4P4, SETD9,
TAS2R39, KDM2B, KRT8P26, RP11-793H13.12, WDR53, HCRTR2, HAUS1P3, RP11-472I20.6, LDHAL6FP, RP11-320P11.1, NTN3, SHISAL2B, RRH, KRT18P32, RP11-174N3.4, RP11-579O24.1, MAP3K19, RP11-778J16.2, RP11-974F13.5, RP1-224A6.8, RP11-386I14.3, RP11-111E14.2, H2AZP1, AL691477.1, CTD-2325K12.1,
CYP21A1P, TCAF2P1, TCP11X2, RP4-814D15.1, OR8K1, OR5P2, GAB4, RP11-97O12.3, RP11-809H16.3, AC171558.3, SYCE2, CTD-2616J11.11, SLC6A18, RPL36P19, CTD-2319I12.9, DEFB105A, CENPVL1, RP11-141O19.1, RP11-393K12.4, RBM17P4, IGHEP1, ADGRG7, RGMA, BTF3P6, RP11-109G23.1,
RP11-147K6.2, RP11-325L12.3, SOX3, SLC22A1, HERC2P7, IFNA21, GAGE12F, GAGE12G, RP4-714D9.4, FBP2P1, COQ10BP2, CTD-2302E22.5, NXPH2, OSBPL11, RP11-11M20.2, YBX1P4, KCND2, RP11-562I5.2, TRAJ18, RP11-65B23.5, RPL23AP4, RP5-1052I5.2, PADI6, ADAD1P2, SEPHS1P1,
ZNF653, NANOGP2, NAPSA, BNIP3P27, HNRNPA3P15, FAM86C2P, LAMTOR3P2, PAPPA2, DAZ3, FABP5P15, RPL7AP69, RP11-329A14.1, DNAH6, VN1R78P, RP11-440D17.5, YBX1P8, TMX2-CTNND1, RP11-330C7.3, TMCO2, ALDH16A1, MTCO3P15, SLFN14, TMEM125, IGHV5-78, AC097359.2,
AGGF1P1, SNX18P1Y, PNPLA7, SLC5A8, CBLN1, RBMY2XP, RP11-449H3.2, GTF2IP23, OR9N1P, AC068491.3, RP11-307E17.9, RP11-201O14.2, FAM162B, RP11-762B21.5, UBXN10, LRFN1, SCGB3A1, AC073150.6, RP11-927P21.7, ATP6V1G1P4, AKR1B10P2, RP11-347C12.8, OR2A3P, CDY2A, SLA
